Organism: Homo sapiens
Source: DisGeNET, all sources
Class: Disease or Syndrome

Score below 0.1, mostly text-mined (6):
- TLR2 (toll like receptor 2)
- TLR4 (toll like receptor 4)
- MMP9 (matrix metallopeptidase 9)
- PTGS1 (prostaglandin-endoperoxide synthase 1)
- TIMP1 (TIMP metallopeptidase inhibitor 1)
- TIMP3 (TIMP metallopeptidase inhibitor 3)

Disease: Acanthamoeba Infection
UMLS: C0033129
